# MTA1

Organism: Homo sapiens
Source: Harmonizome dataset NURSA Protein-Protein Interactions
Set type: interacting protein
Association: protein-protein associations by co-occurrence of proteins in complexes recovered using IP-MS
Measurement: protein complex by immuno-precipitation followed by mass spectrometry

metastasis associated 1. This gene encodes a protein that was identified in a screen for genes expressed in metastatic cells, specifically, mammary adenocarcinoma cell lines. Expression of this gene has been correlated with the metastatic potential of at least two types of carcinomas although it is also expressed in many normal tissues. The role it plays in metastasis is unclear. It was initially thought to be the 70kD component of a nucleosome remodeling deacetylase complex, NuRD, but it is more likely that this component is a different but very similar protein. These two proteins are so closely related, though, that they share the same types of domains. These domains include two DNA binding domains, a dimerization domain, and a domain commonly found in proteins that methylate DNA. The profile and activity of this gene product suggest that it is involved in regulating transcription and that this may be accomplished by chromatin remodeling. Two transcript variants encoding different isoforms have been found for this gene. [provided by RefSeq, Feb 2011] (NCBI Entrez Gene Database, 9112)

Genes (6):
MBD3, MTA3, MTA2, MBD2, GATAD2B, CHD4

Link: http://www.ncbi.nlm.nih.gov/gene/9112
